Set: PMC6802116-41467 2019 12517 MOESM5 ESM.xlsx-Sheet1-D14 7 NIELSEN-LEIOMYOSARCOMA-CNN1-UP
Species: Homo sapiens
Database: Enrichr library Rummagene signatures
Study: PMC6802116
Set type: gene sets mined from supplementary tables of open-access papers
Resource: https://rummagene.com/

Labelled up (91):
- POPDC2 (popeye domain cAMP effector 2)
- CBLN2 (cerebellin 2 precursor)
- ITGA7 (integrin subunit alpha 7)
- FILIP1 (filamin A interacting protein 1)
- RSPO1 (R-spondin 1)
- CHRNA3 (cholinergic receptor nicotinic alpha 3 subunit)
- ADAM33 (ADAM metallopeptidase domain 33)
- SCRG1 (stimulator of chondrogenesis 1)
- NTN1 (netrin 1)
- FOXF1 (forkhead box F1)
- CHRM2 (cholinergic receptor muscarinic 2)
- BMP3 (bone morphogenetic protein 3)
- MYH11 (myosin heavy chain 11)
- KCNIP4 (potassium voltage-gated channel interacting protein 4)
- SLC2A4 (solute carrier family 2 member 4)
- ITGB1BP2 (integrin subunit beta 1 binding protein 2)
- PLXNA4 (plexin A4)
- SPEG (striated muscle enriched protein kinase)
- TYRP1 (tyrosinase related protein 1)
- HSPB7 (heat shock protein family B (small) member 7)
- SMPX (small muscle protein X-linked)
- LDB3 (LIM domain binding 3)
- HAND1 (heart and neural crest derivatives expressed 1)
- MFAP4 (microfibril associated protein 4)
- SMYD1 (SET and MYND domain containing 1)
- POPDC1 (popeye domain cAMP effector 1)
- FLNC (filamin C)
- CHRDL2 (chordin like 2)
- RBPMS2 (RNA binding protein, mRNA processing factor 2)
- ACTC1 (actin alpha cardiac muscle 1)
- VWC2 (von Willebrand factor C domain containing 2)
- MYOCD (myocardin)
- CCDC136 (coiled-coil domain containing 136)
- RGMA (repulsive guidance molecule BMP co-receptor a)
- FHL1 (four and a half LIM domains 1)
- CAP2 (cyclase associated actin cytoskeleton regulatory protein 2)
- CASQ2 (calsequestrin 2)
- TAC1 (tachykinin precursor 1)
- NRXN3 (neurexin 3)
- TENT5B (terminal nucleotidyltransferase 5B)
- MAB21L2 (mab-21 like 2)
- SCUBE1 (signal peptide, CUB domain and EGF like domain containing 1)
- PDZRN4 (PDZ domain containing ring finger 4)
- BMPER (BMP binding endothelial regulator)
- SYNM (synemin)
- HTR2A (5-hydroxytryptamine receptor 2A)
- HPSE2 (heparanase 2 (inactive))
- MORN5 (MORN repeat containing 5)
- SGCA (sarcoglycan alpha)
- PCK1 (phosphoenolpyruvate carboxykinase 1)
- ACTG2 (actin gamma 2, smooth muscle)
- KCNMB1 (potassium calcium-activated channel subfamily M regulatory beta subunit 1)
- PHKG1 (phosphorylase kinase catalytic subunit gamma 1)
- CRYAB (crystallin alpha B)
- CASQ1 (calsequestrin 1)
- PENK (proenkephalin)
- SORBS1 (sorbin and SH3 domain containing 1)
- KCNA1 (potassium voltage-gated channel subfamily A member 1)
- IL17B (interleukin 17B)
- CSRP1 (cysteine and glycine rich protein 1)
- PLN (phospholamban)
- TMEM35A (transmembrane protein 35A)
- DCAF12L2 (DDB1 and CUL4 associated factor 12 like 2)
- RYR3 (ryanodine receptor 3)
- CNN1 (calponin 1)
- CFL2 (cofilin 2)
- HSPB6 (heat shock protein family B (small) member 6)
- PCP4L1 (Purkinje cell protein 4 like 1)
- MTTP (microsomal triglyceride transfer protein)
- DCAF12L1 (DDB1 and CUL4 associated factor 12 like 1)
- MASP1 (MBL associated serine protease 1)
- RPRM (reprimo, TP53 dependent G2 arrest mediator homolog)
- RIMS1 (regulating synaptic membrane exocytosis 1)
- ATP1A2 (ATPase Na+/K+ transporting subunit alpha 2)
- IGF2 (insulin like growth factor 2)
- RSPO2 (R-spondin 2)
- JPH2 (junctophilin 2)
- TACR2 (tachykinin receptor 2)
- PPP1R12B (protein phosphatase 1 regulatory subunit 12B)
- PRIMA1 (proline rich membrane anchor 1)
- GREM2 (gremlin 2, DAN family BMP antagonist)
- DAAM2 (dishevelled associated activator of morphogenesis 2)
- RBM24 (RNA binding motif protein 24)
- LMOD1 (leiomodin 1)
- STUM (stum, mechanosensory transduction mediator homolog)
- PYGM (glycogen phosphorylase, muscle associated)
- PGM5 (phosphoglucomutase 5)
- MYLK (myosin light chain kinase)
- HSPB8 (heat shock protein family B (small) member 8)
- SYNPO2 (synaptopodin 2)
- DES (desmin)
